Organism: Saccharomyces cerevisiae
Source: YeastEnrichr library GO Biological Process 2018
Set type: genes annotated to a Gene Ontology biological process

Genes (9):
FOL2, MTD1, FAU1, FSH3, DFR1, FOL3, FSH1, ADE3, FSH2

Set: folic acid-containing compound metabolic process (GO:0006760)
